increased silent mating-type cassette transcript-derived siRNA level
Schizosaccharomyces pombe, PomBase single-locus phenotype annotations

A cell phenotype observed in the vegetative growth phase of the life cycle in which small interfering RNA transcripts derived from the silent mating-type cassettes are present at greater levels than normal.

Identifier: FYPO:0006110
Synonyms: increased accumulation of silent mating-type cassette transcript-derived siRNA; increased level of silent mating-type cassette transcript-derived siRNA; increased mating-type region heterochromatin transcript-derived siRNA level; increased silent mating-type cassette transcript-derived siRNA level during vegetative growth; increased silent mating-type region transcript-derived siRNA level
Parent terms: is a increased siRNA level

Genes whose perturbation gives this phenotype (3):
- caf1 (CCR4-NOT core DEDD family RNase subunit Caf1): caf1delta (deletion, quantitative PCR) PMID:28404620
- lsd1 (histone demethylase SWIRM1): lsd1-deltaHMG (partial_amino_acid_deletion, Knockdown, quantitative PCR) PMID:32295063; lsd1-ao-deltaC (amino_acid_deletion_and_mutation, Not assayed or wild type, quantitative PCR) PMID:32295063
- swi6 (heterochromatin (HP1) family chromodomain protein Swi6): swi6delta (deletion, Co-immunoprecipitation experiment) PMID:39747188
